Organism: Homo sapiens
Source: Harmonizome dataset Reactome Pathways 2024
Set type: pathway
Association: protein-pathway associations from curated pathways
Measurement: association by literature curation

Genes (291):
ABI1 ABI2 ABL1 ACTB ACTG1 ACTR2 ACTR3 AHCTF1 AR ARPC1A ARPC1B ARPC2 ARPC3 ARPC4 ARPC5 AURKB B9D2 BAIAP2 BIRC5 BRK1 BTK BUB1 BUB1B BUB3 CALM1
CDC20 CDC25C CDC42 CDCA8 CDH1 CDKN1B CENPA CENPC CENPE CENPF CENPH CENPI CENPK CENPL CENPM CENPN CENPO CENPP CENPQ CENPS-CORT CENPT CENPU CFL1 CFTR CIT
CKAP5 CLASP1 CLASP2 CLIP1 CTNNA1 CTNNB1 CTTN CYBA CYBB CYFIP1 CYFIP2 DAAM1 DIAPH1 DIAPH2 DIAPH3 DLG4 DSN1 DVL1 DVL2 DVL3 DYNC1H1 DYNC1I1 DYNC1I2 DYNC1LI1 DYNC1LI2
DYNLL1 DYNLL2 ERCC6L EVL FLNA FMNL1 FMNL2 FMNL3 GOPC GRB2 H2AB1 H2AC14 H2AC18 H2AC20 H2AC4 H2AC6 H2AC7 H2AJ H2AX H2AZ2 H2BC1 H2BC11 H2BC12 H2BC12L H2BC13
H2BC14 H2BC15 H2BC17 H2BC21 H2BC26 H2BC3 H2BC4 H2BC5 H2BC9 H3-3A H3C15 H3C8 H4C1 INCENP IQGAP1 IQGAP2 IQGAP3 ITGB1 ITGB3BP KDM1A KDM4C KIF14 KIF18A KIF2A KIF2B
KIF2C KIF5A KIF5B KLC1 KLC2 KLC3 KLC4 KLK2 KLK3 KNL1 KNTC1 KTN1 LIMK1 LIMK2 LIN7B MAD1L1 MAD2L1 MAPK1 MAPK11 MAPK14 MAPK3 MAPRE1 MEN1 MIS12 MRTFA
MYH10 MYH11 MYH14 MYH9 MYL12B MYL6 MYL9 MYLK NCF1 NCF2 NCF4 NCK1 NCKAP1 NCKAP1L NCKIPSD NCOA2 NDC80 NDE1 NDEL1 NF2 NOX1 NOX3 NOXA1 NOXO1 NSL1
NUDC NUF2 NUP107 NUP133 NUP160 NUP37 NUP43 NUP85 NUP98 PAFAH1B1 PAK1 PAK2 PAK3 PDPK1 PFN1 PFN2 PIK3C3 PIK3R4 PIN1 PKN1 PKN2 PKN3 PLK1 PMF1 PPP1CB
PPP1CC PPP1R12A PPP1R12B PPP1R14A PPP2CA PPP2CB PPP2R1A PPP2R1B PPP2R5A PPP2R5B PPP2R5C PPP2R5D PPP2R5E PRC1 PRKCA PRKCB PRKCD PRKCZ PTK2 RAC1 RAC2 RANBP2 RANGAP1 RCC2 RHOA
RHOB RHOC RHOD RHOG RHOQ RHPN1 RHPN2 ROCK1 ROCK2 ROPN1 RPS27 RTKN S100A8 S100A9 SCAI SEC13 SEH1L SFN SGO1 SGO2 SKA1 SKA2 SPC24 SPC25 SPDL1
SRC SRF SRGAP2 TAOK1 TAX1BP3 TUBA1A TUBA1B TUBA1C TUBA3C TUBA3E TUBA4A TUBA4B TUBA8 TUBAL3 TUBB1 TUBB2A TUBB2B TUBB3 TUBB4A TUBB4B TUBB6 TUBB8 TUBB8B WAS WASF1
WASF2 WASF3 WASL WIPF1 WIPF2 WIPF3 XPO1 YWHAB YWHAE YWHAG YWHAH YWHAQ YWHAZ ZW10 ZWILCH ZWINT

Set: RHO GTPase Effectors
Link: https://reactome.org/PathwayBrowser/#/R-HSA-195258
